reduction of food intake in response to dietary excess
Macaca mulatta, Gene Ontology annotations

An eating behavior process whereby detection of a dietary excess results in a decrease in intake of nutrients.

Identifier: GO:0002023
Parent terms: is a eating behavior; part of response to dietary excess
Aspect: biological process
Evidence codes: IBA biological aspect of ancestor; IEA electronic annotation

Genes annotated directly (4):
- CNTN2 (contactin 2): involved in, IEA
- GDF15 (growth differentiation factor 15): involved in, IBA; IEA
- GFRAL (GDNF family receptor alpha like): involved in, IEA
- GUCA2B (guanylate cyclase activator 2B): involved in, IEA
